Transcription factor: NFYB (nuclear transcription factor Y subunit beta)
Species: Homo sapiens
Database: ChEA3 tissue library, upper GI
Content: genes co-expressed with the factor in samples of this tissue

Co-expressed genes (300):
USP8P1, RP11-326E7.1, NMNAT1P1, RPS3AP30, PNMA8A, RP11-93K22.1, SKP1P1, RP11-120B7.1, OTOG, EID2B, HSPA8P14, MRPS36P1, PTMAP4, FABP5P1, FABP5P10, HSD17B2, RP11-266I3.1, EDNRB, RPL23AP46, H3C9P, LIMCH1, WDR35, RNF181, RP11-548K12.2, HOXA2,
PLD6, HTR7P1, SDAD1P1, RNASE1, TNF, MAP3K7, PLPPR4, CD300LB, SCN4B, FOXN4, HAAO, RP11-157G21.2, RP11-101O6.2, CTC-563A5.4, SEMA4D, HHEX, SUB1, BNIP3P28, PES1P2, VRTN, RPL13P2, MRPL51, CCR5, RP11-777F6.3, EPHA3,
RFK, TFEC, ADGRG5, SGPP1, AMZ2P1, OPCML, FOLR2, GPSM3, TRIM59, SCB-64M4.1, CCDC152, FPR1, MS4A4A, RPSAP8, SNAPC1, RP11-204K16.1, ARSJ, PWWP3B, CTD-2302E22.1, KLHDC7B, EPDR1, RPS3P7, STC1, ST6GALNAC3, RP11-624L12.1,
TAF3, RADX, RPL12P38, JPH1, HSPA8P1, NAT1, CDKN1B, MCEE, PDLIM3, AC074019.2, RSPH14, AC069542.1, HAVCR2, PRMT8, ANKS1A, SH2D7, GLIPR2, RP11-64D22.1, LYVE1, NPM1P33, SALL1, NACA4P, LTC4S, ZNF398, RP11-51L5.5,
GNAI1, AC004980.9, OGG1, RPL7P59, IL15, CD86, RP11-297L17.6, PFN1P2, RCSD1, PGM1, HSPA2, SKIC8, MECR, PCIF1, CREB5, ASCL2, CH17-39B16.1, SPATA1, ZNF683, VWC2, TAFA1, UBA3, GNPTG, STK33P1, RPS7P5,
ESF1, DHX32, CTC-559E9.13, KIF17, DACH1, EEF1B2P6, RPL23AP83, RPL39, SLC2A13, CYTL1, RMDN1, UBA52, CH17-248H7.3, SPRED1, LRRK2, HOMER3, RP11-383G6.4, VMO1, XAGE5, GPR183, RP11-368M16.6, PCP2, DDX46, RP11-208P4.1, UFM1,
RPS27A, PLEKHH2, CCL2, IL4I1, PSMB4, RP5-859M6.1, ACTR10, RP11-468E2.2, TMEM218, RPS20, POGLUT3, LCE2B, DNAJC17, RP11-196I18.3, OR7E154P, MTCO3P21, GTF2H2B, SSB, ASIC1, PTCD1, NOC4L, PLD4, CCNB2P1, MBTPS2, NCF4,
SPHAR, CTD-2192J16.17, RPL27A, RP3-522P13.1, ATP5MC1P6, GPR171, CTD-2290C23.2, AD000671.6, ATP8B4, TCF21, CAV3, RPS12, RP5-1198O20.5, RGS18, DUS4L, LETM2, HSPE1P10, TLR1, BEST1, WDR55, MMGT1, CETN3, F10, IHO1, RP11-515E23.1,
TBC1D3I, FOXP2, LMF1, ZFP28, VSIG4, RP4-583P15.15, RSPO1, CENPH, TM4SF19-DYNLT2B, RP11-641C17.2, PMFBP1, ROR2, THEMIS, PELI1, CD248, RPS27P29, KLHL23, BCCIP, RPF1, NOP56P2, LIX1L, COA1, RSL24D1P8, RP1-309K20.6, LAIR1,
UNC13C, RPS7P15, COX6C, WDFY4, RBMX2P1, RP11-1023L17.2, B4GALT7, AC138517.4, ANTXR1, SIGLEC7, CPAP, RBMS1, CTC-479C5.12, FLRT1, SHISA8, RP11-106E7.1, EEIG2, SNRPF, NOAZFP, COMMD6, RP11-10F11.4, HAMP, RPSAP5, SETP4, AC013470.8,
RP1-34B20.4, RNASE6, AC010468.1, MCAT, CMTM5, RBM23, CDK14, H2AJ, COX15, RNF144B, AC092638.2, ADAD1, EIF5AL1, LSM8, BIN3, AC067945.3, NPIPB11, HDAC1P1, RASSF8, MAPK7, GINS3, RP11-632K20.7, SEPTIN7P2, MIX23P3, GPR26,
NAT2, AC008264.4, ZDHHC17, PFDN2, GRIN3B, AC074141.3, PREX2, RBM41, LRRC27, RABGGTA, GABRA4, FDX1P1, ADAM3A, ACAA2, SALL4P5, CTD-2086L14.1, LY96, BTF3L4, OR7E94P, TMEM62, TREML2, RASA3, RPL22, OSER1, NUPR2
